Structure: R3stR
Species: Caenorhabditis elegans
Database: Alliance of Genome Resources curated wild-type expression
Description: Post-embryonic cell of pedigree V6R.papppapp, male sensory rays, structural cell.
Identifier: WBbt:0004031
Synonyms: V6R.papppapp
Parent terms: is a post-embryonic cell; is a ray structural cell; part of ray 3 right

Genes expressed here (5):
- mab-7 (Protein male abnormal 7): (Nematoda Life Stage, in situ reporter) PMID:17959165
- plx-2 (Plexin-2): (Nematoda Life Stage, in situ reporter) PMID:15030761
- ram-5 (ZP domain-containing protein): (Nematoda Life Stage, in situ reporter) PMID:10899109
- sin-3 (Paired amphipathic helix protein sin-3): (Nematoda Life Stage, in situ reporter) PMID:17506990
- unc-130 (Forkhead box protein unc-130): (Nematoda Life Stage, in situ reporter) PMID:11018016
